Organism: Danio rerio
Source: Gene Ontology annotations
Aspect: molecular function
Evidence codes: IEA electronic annotation

Genes annotated directly: enables, IEA (46):
- chrna1 (cholinergic receptor nicotinic alpha 1 subunit)
- chrna10a (cholinergic receptor, nicotinic, alpha 10a)
- chrna10b
- chrna11 (cholinergic receptor, nicotinic, alpha 11)
- chrna2b (cholinergic receptor nicotinic alpha 2b subunit)
- chrna3 (cholinergic receptor, nicotinic, alpha 3)
- chrna4a
- chrna8 (cholinergic receptor, nicotinic, alpha 8)
- chrna9a (cholinergic receptor, nicotinic, alpha 9a)
- chrna9b
- chrnb1l (cholinergic receptor, nicotinic, beta 1 (muscle) like)
- chrnb2 (cholinergic receptor, nicotinic, beta 2)
- chrnb4 (cholinergic receptor nicotinic beta 4 subunit)
- chrnb5a (cholinergic receptor, nicotinic, beta 5a)
- chrnb5b (cholinergic receptor, nicotinic, beta 5b)
- chrne (cholinergic receptor, nicotinic, epsilon)
- chrng (cholinergic receptor, nicotinic, gamma)
- gabra1 (gamma-aminobutyric acid type A receptor subunit alpha1)
- gabra2a (gamma-aminobutyric acid type A receptor subunit alpha2a)
- gabra2b (gamma-aminobutyric acid type A receptor subunit alpha2b)
- gabra3 (gamma-aminobutyric acid type A receptor subunit alpha3)
- gabra5 (gamma-aminobutyric acid type A receptor subunit alpha5)
- gabra6a (gamma-aminobutyric acid type A receptor subunit alpha6a)
- gabra6b (gamma-aminobutyric acid type A receptor subunit alpha6b)
- gabrb1 (gamma-aminobutyric acid type A receptor subunit beta1)
- gabrb2a (gamma-aminobutyric acid type A receptor subunit beta2a)
- gabrb2b (gamma-aminobutyric acid type A receptor subunit beta2b)
- gabrb3 (gamma-aminobutyric acid type A receptor subunit beta3)
- gabrb4 (gamma-aminobutyric acid type A receptor subunit beta4)
- gabrd (gamma-aminobutyric acid type A receptor subunit delta)
- gabrg1 (gamma-aminobutyric acid type A receptor subunit gamma1)
- gabrg2 (gamma-aminobutyric acid type A receptor subunit gamma2)
- gabrg3 (gamma-aminobutyric acid type A receptor subunit gamma3)
- gabrp (gamma-aminobutyric acid type A receptor subunit pi)
- gabrr1 (gamma-aminobutyric acid type A receptor subunit rho1)
- gabrr2a (gamma-aminobutyric acid type A receptor subunit rho2a)
- gabrr2b (gamma-aminobutyric acid type A receptor subunit rho2b)
- gabrr3b
- gabrz (gamma-aminobutyric acid type A receptor subunit zeta)
- glra1 (glycine receptor, alpha 1)
- glra3 (glycine receptor, alpha 3)
- glra4a (glycine receptor, alpha 4a)
- glra4b (glycine receptor, alpha 4b)
- glrba (glycine receptor, beta a)
- htr3a (5-hydroxytryptamine receptor 3A)
- pycr1a (pyrroline-5-carboxylate reductase 1a)

Further genes annotated to more specific terms (35):
gria2a, gria2b, gria3a, gria3b, gria4b, grid1a, grid1b, grid2, grik1a, grik1b, grik2, grik3, grik4, grik5, grik6, grin1a, grin1b, grin2aa, grin2ab, grin2ba, grin2bb, grin2ca, grin2cb, grin2da, grin2db,
grin3a, grin3ba, grin3bb, p2rx3a, p2rx3b, p2rx4a, p2rx5, p2rx8, si:ch211-251b21.1, si:ch211-264f5.8

GO term: extracellular ligand-gated monoatomic ion channel activity
Enables the transmembrane transfer of an ion by a channel that opens when a specific extracellular ligand has been bound by the channel complex or one of its constituent parts.
Identifier: GO:0005230
Parent terms: is a ligand-gated monoatomic ion channel activity
Child terms with annotated genes: excitatory extracellular ligand-gated monoatomic ion channel activity (27); inhibitory extracellular ligand-gated monoatomic ion channel activity (4); transmitter-gated monoatomic ion channel activity (68)
